PD180062
Homo sapiens, Probes & Drugs

Targets (10):
- CHRNG (cholinergic receptor nicotinic gamma subunit): cellular pActivity 8.24
- CHRNA4 (cholinergic receptor nicotinic alpha 4 subunit): cellular pActivity 7.6
- CHRNB1 (cholinergic receptor nicotinic beta 1 subunit): cellular pActivity 8.24
- CHRNA3 (cholinergic receptor nicotinic alpha 3 subunit): cellular pActivity 8.43
- CHRND (cholinergic receptor nicotinic delta subunit): cellular pActivity 8.24
- CHRNA1 (cholinergic receptor nicotinic alpha 1 subunit): cellular pActivity 8.24
- SLC6A2 (solute carrier family 6 member 2): cellular pActivity 5.06
- CHRNB2 (cholinergic receptor nicotinic beta 2 subunit): cellular pActivity 7.6
- SLC6A3 (solute carrier family 6 member 3): cellular pActivity 6.08
- CHRNB4 (cholinergic receptor nicotinic beta 4 subunit): cellular pActivity 8.43
